negative regulation of calcium ion import
Rattus norvegicus, Gene Ontology annotations

Any process that decreases the rate, frequency, or extent of the directed movement of calcium ions into a cell or organelle.

Identifier: GO:0090281
Parent terms: is a negative regulation of calcium ion transport; is a regulation of calcium ion import
Regulates: negatively regulates calcium ion import
Child terms with annotated genes: negative regulation of calcium ion import across plasma membrane (4)
Aspect: biological process
Evidence codes: IDA direct assay; IEA electronic annotation; IMP mutant phenotype; ISO sequence orthology

Genes annotated directly (10):
- Mir34a (microRNA 34a): involved in, ISO
- Mir101a (microRNA 101a): involved in, IDA (part of cellular response to hypoxia; occurs in fibroblast of cardiac tissue; happens during transforming growth factor beta receptor signaling pathway) PMID:26055514
- Hes1 (hes family bHLH transcription factor 1): involved in, IMP PMID:22302822
- Slc30a1 (solute carrier family 30 member 1): involved in, IEA; ISO
- Ace (angiotensin I converting enzyme): involved in, IMP PMID:10506486
- Semg1 (semenogelin 1): involved in, ISO
- Eppin (epididymal peptidase inhibitor): involved in, IEA; ISO
- Spink1 (serine peptidase inhibitor, Kazal type 1): acts upstream of or within, ISO
- Pawr (pro-apoptotic WT1 regulator): involved in, IDA PMID:17179954
- Crhr2 (corticotropin releasing hormone receptor 2): involved in, IMP PMID:19439178

Further genes annotated to more specific terms (4):
Cav1, Mir200c, Mir208a, Mir208b
